# regulation of cardiac muscle contraction

Organism: Rattus norvegicus
Source: Gene Ontology annotations
Aspect: biological process
Evidence codes: IBA biological aspect of ancestor; IEA electronic annotation; IMP mutant phenotype; ISO sequence orthology; ISS sequence or structural similarity

Any process that modulates the frequency, rate or extent of cardiac muscle contraction.

Genes annotated directly (6):
- Adora1 (adenosine A1 receptor): involved in, IMP PMID:20334814
- Adra1a (adrenoceptor alpha 1A): involved in, IEA
- Adra1b (adrenoceptor alpha 1B): involved in, IEA
- Mir200c (microRNA 200c): acts upstream of, ISO
- Rnf207 (ring finger protein 207): involved in, IBA
- Tnni3k (TNNI3 interacting kinase): involved in, ISS; ISO

Genes annotated directly: involved in, IEA; ISO (9):
Gja5, Ank2, Ryr2, Calm1, Calm3, Calm2, Bmp10, Cav3, Scn10a

Genes annotated directly: involved in, ISO (8):
Smad7, Agrn, Mir1, Mir1a-1, Nkx2-5, P2rx4, Ehd3, Hcn4

Further genes annotated to more specific terms (68):
Ace2 Adcy10 Adrb1 Adrb2 Adrb3 Akap6 Akap9 Asph Atp1a1 Atp1a2 Atp1b1 Atp2a1 Atp2a2 Bin1 Cacna1c Cacna1h Camk2d Casq2 Cav1 Ccn2 Chga Clic2 Ctnna3 Dlg1 Dmd
Dsc2 Dsg2 Dsp Fgf13 Fkbp1a Fkbp1b Fxyd1 Gata4 Gstm2 Gstm7 Gsto1 Hdac4 Hsp90aa1 Jup Kcnj2 Kcnq1 Mir133a1 Mir30e Mir448 Myh7b Nppa Pde4b Pde4d Pde5a Pkp2
Pln Rangrf Rgs2 Rrad Scn5a Slc8a1 Slc9a1 Smtn Sri Stc1 Sumo1 Tmem38a Tmem38b Tnni3 Trdn Trpm4 Ucn Zc3h12a

Identifier: GO:0055117
Parent terms: is a regulation of striated muscle contraction; is a regulation of heart contraction
Regulates: regulates cardiac muscle contraction
Child terms with annotated genes: regulation of cardiac muscle contraction by calcium ion signaling (30); negative regulation of cardiac muscle contraction (7); positive regulation of cardiac muscle contraction (10); regulation of cardiac muscle cell contraction (43)
